Disease: Tn polyagglutination syndrome
Species: Danio rerio
Database: Alliance of Genome Resources disease annotations
Description: A hematopoietic system disease that is characterized by red blood cells that agglutinate upon exposure to almost all human sera, but not to autologous serum or the sera of newborns and has material basis in somatic mutation in the C1GALT1C1 gene on chromosome Xq24.
Identifier: DOID:0080520
Synonyms: Galactosyltransferase Deficiency; POLYAGGLUTINABLE ERYTHROCYTE SYNDROME; TN POLYAGGLUTINATION SYNDROME, SOMATIC; TNPS; Tn Syndrome
Parent terms: is a syndrome; is a polyagglutination
Evidence codes: IEA electronic annotation

Associated genes (1):
- c1galt1c1 (C1GALT1 specific chaperone 1): implicated via orthology, IEA based on C1GALT1C1 (Hsa)
